GTF2IRD1 (GTF2I repeat domain containing 1)
Homo sapiens, ChEA3 tissue library, breast

Content: genes co-expressed with the factor in samples of this tissue

Co-expressed genes (300):
ATXN2L STAG3L3 CLN3 PKD1P6 ZNF598 ANKRD13D SPDYE3 BICRA WDR90 SLC12A9 MSH5 SPDYE10 ZNF213 RABEP2 PROSER3 AFG3L1P SFI1 PRICKLE3 EHMT2 PIDD1 MTSS2 PI4KAP2 GGA1 APBA3 DMWD
DECR2 ARHGEF16 KMT5C MTA1 PLEKHH3 FBXL8 ABCC10 WASH6P NPIPA1 PPP1R16A GTF2IRD2 PLXNA3 ANKS3 FCSK SPDYE11 MROH1 CIAO3 WASH2P ALKBH6 ASB16 PRR36 RP11-291L22.9 CDAN1 CROCCP2 SPDYE9
ACAP3 CHFR E4F1 PRSS53 WDR59 RAB40C C1orf159 PARP6 LTBR HOOK2 ZNF205 CAPN15 CAPN10 SNAPC4 SH2D3A HAGHL EHMT1 SYTL1 KMT2B HAUS5 TRPV1 GAK LAMA5 DHX34 RP11-274B21.3
RDH13 SLC67A1 TSC2 RTEL1-TNFRSF6B ZC3H3 HGS TOP3B FBXL18 TEAD3 SPACA6 SPDYE5 CLK3 RHPN1 KIFC2 AP5Z1 CCDC57 KLC4 TNRC18 PAK4 HSF1 PLEKHM1P1 ACSF3 TRIM11 CPSF1 CROCCP3
PKD1 CACNB3 TSLIG3C SPIRE2 ANO8 CCDC142 SBK1 ENTREP3 CHTF18 CLCN2 UBALD1 SYMPK ARFGAP1 DMPK ZNF444 ZNF785 LRSAM1 EVPL POLL TNK2 ZNF316 DENND4B SPDYE16 FAM193B ATN1
LRCH4 MGRN1 PLCXD1 PIF1 RP11-192H23.4 DGKZ SPNS1 HIP1R FBRSL1 PPP1R37 NPHP4 ADM2 CDK18 MORN3 ZDHHC24 KLHL17 MAPK8IP3 MED25 INPPL1 ZNF500 ATXN2 KCTD13 GTPBP3 LIMK1 FER1L4
VPS9D1 RBBP8NL CLCN7 LRRC56 POLE TAF6 CAMSAP3 MMP25 MROH6 DDX51 EP400P1 B4GALNT4 ANKRD11 POR KAT8 INTS1 AARS2 RHOT2 CARD14 RABL6 SCRIB NPIPA7 XRCC3 ADAMTS13 GLI4
CC2D1A FBXL6 DPH1 CICP14 MCRIP2 ZNF692 SMARCA4 METTL25B ACAD10 ANKRD54 PTOV1 ARHGAP8 ASPSCR1 PNKP ZNF786 TRPM4 IGSF9 AP1G2 BRF1 SLC16A5 INTS11 ZFTRAF1 DNASE1L2 EPS8L1 FBXL19
AC138969.4 DRC4 POLR2J3 CDH24 SH3GL1P3 NUMBL SYNE4 ATP13A1 DNASE1 ZNF839 FAM157A AC145212.2 STAP2 SPPL2B RASEF GOLGA2P5 TBC1D10B ZNF341 WDR97 CHKB-CPT1B NUBP2 GRAMD1A NOXA1 ARHGAP33 WDR62
CASP16P PIGQ FN3K FOXO6 IDUA TRIM56 RP11-1212A22.1 TXNRD2 IGHVII-20-3 RGS12 LY6G5B RP11-124L9.1 MAN2C1 NCOR2 DOT1L AP000347.2 SULT1A1 CLASRP ZMIZ2 RP11-974F13.5 ABCB9 CNKSR1 PUS1 AGAP5 RP11-271K11.6
SF3A2 ADAMTSL3 CEACAM19 NPIPB3 MARK4 LZTS2 RHBDF1 ADGRL1 SULT1A3 TAF1C NEK8 ANKRD30B SCAMP4 CEP131 NBEAL2 TBC1D17 PDPK2P NDUFA9P1 OSBPL7 NEURL4 TELO2 ULK1 LLGL2 PLEKHN1 SLC12A7
PRODH SAMD4B DGKQ VARS2 GOLGA2P7 QPCTL RECQL4 RAB17 EME2 CABP4 RILPL1 SLC4A2 RP4-800G7.2 RP11-124D2.7 MARVELD3 MAST1 PELP1 MAU2 NCKAP5L NPDC1 PRR12 CCDC40 C15orf40 ANKRD13B BICDL2
